MP_INCREASED_MEGAKARYOCYTE_CELL_NUMBER
Mus musculus, MSigDB 2026.2.Mm, Mammalian Phenotype Ontology

greater number of the giant 50 to 100 micron diameter cells with greatly lobulated nuclei found in the bone marrow; mature blood platelets are released from their cytoplasm

Exact source: MP:0008254

Members (43):
Inca1 Spred2 Pstpip2 Vhl Arhgap21 Adora3 Esr2 Myb Il6st Gt(ROSA)26Sor Nfe2 Flt3 Myh9 Stim1 Bmal1 Abcg5 Tpm4 Bcl2l1 Chd2 Tcirg1 Hprt1 Crebbp Gata1 Il2rg Wdr1
Dcc Urah Jak2 Dido1 Ep300 Sos1 Agbl4 Rasa3 Mpig6b Rb1 Ncor2 Rbm38 Nbeal2 Sh2b3 Sirpa Vasp Kit Pros1
